GO term: negative regulation of NK T cell proliferation
Species: Gallus gallus
Database: Gene Ontology annotations
Description: Any process that stops, prevents, or reduces the frequency, rate or extent of natural killer T cell proliferation.
Identifier: GO:0051141
Synonyms: down regulation of NK T cell proliferation; down-regulation of NK T cell proliferation; downregulation of NK T cell proliferation; negative regulation of natural killer T cell proliferation; negative regulation of natural T cell proliferation; negative regulation of NK T lymphocyte proliferation
Parent terms: is a negative regulation of alpha-beta T cell proliferation; is a negative regulation of NK T cell activation; is a regulation of NK T cell proliferation
Regulates: negatively regulates NK T cell proliferation
Aspect: biological process
Evidence codes: IEA electronic annotation

Genes annotated directly (1):
- ZBTB7B (zinc finger and BTB domain containing 7B): involved in, IEA
